RFX6 (regulatory factor X6)
Homo sapiens, ChEA3 tissue library, endocrine glands

Content: genes co-expressed with the factor in samples of this tissue

Co-expressed genes (300):
AC090954.5, PLB1, GPRC6A, USH1G, DPP10, SCML2P2, GRAMD1B, NPTX1, MSMO1, WDR64, ADGRL3, MC2R, FBN2, ARF4P4, HOXC8, MROH2B, HMGCR, RP5-850E9.3, SCARB1, PAPSS2, BNIP5, GRM5, TESK1, FCRLA, CYP17A1,
RP11-266L9.3, HMGCS1, SLC2A12, CYP51A1, SQLE, SLC23A2, MRAS, MYRFL, FREM2, PEG3, EPX, NRK, SCGN, EIF4BP4, ABCG8, RP11-629O4.1, RP11-10F11.2, CST9, NECAP1P1, TMEM82, NENFP2, RP11-47A17.2, DGAT2L7P, PVALEF, MOB4,
LCE5A, EVX2, PPIL1P1, CACNG5, IZUMO1R, USP17L23, RP11-116B19.2, HSFX2, OR52E1, LRRC37A12P, AF146191.8, PTPRH, SH3BP5, EPB41L1, RP11-636N17.1, CTD-2195M18.2, DNAI2, CSTP2, MICC, GPR101, KATNBL1P2, MSMB, CYP4F9P, ARSLP1, FAM27E2,
KIF18BP1, RP11-419M24.1, RP11-109L13.5, RP13-75G22.1, DEFB127, GNL2P1, ALG1L7P, OPALIN, RP11-140C5.3, THAP12P8, CROCCP5, VN1R96P, RP11-34H11.3, FAM197Y9, OR2A12, RP11-791G16.5, SDR42E1P1, RP1-305G21.1, CIMIP2B, ALDH3A2, RP11-433O3.1, CTC-447K7.1, MRPL2P1, TRBV6-1, CH17-128G5.1,
LDLR, RP11-54C4.2, MRPL40P1, OR2A5, RP11-747I9.1, RP11-182E14.1, CYP26A1, OR4G2P, RFPL3, C8orf74, IGLVV-58, HSPD1, SOAT1, ACTL9, CTD-2651C21.3, BTBD6P1, IGLVI-38, PPP1R2P4, KRT18P15, MCCD1P2, RP11-66N5.2, AL590762.7, SPACA5B, ENPP7P14, RP11-483E23.3,
USP17L27, USP17L28, USP17L29, USP17L30, RP11-211A18.2, OR5M4P, AC105342.1, ADAM21P1, GAPDHP54, RP11-740N7.4, USP17L5, IGHVIII-11-1, OR5D18, PABPC1P5, RP11-12L8.2, KRT17P2, SULT2A1, EHD3, GLYATL1P4, IDI1, OR6M2P, RP11-588L15.1, SCAP, DHCR7, FBXO10,
RP11-313I2.10, TRIM50, MAP3K15, COL6A4P1, CTD-3187F8.15, ZNF117, UNC93B4, GOLGA6B, CYP11A1, MTND6P6, POM121L2, NR5A1, FOSL1P1, AC000081.2, RP11-160C18.2, RP1-153P14.3, FDX1, WFIKKN2, CYP21A1P, PDSS1P1, RP11-170N16.1, PGLYRP4, RP11-440D17.5, RP11-1084J3.3, RP11-1217F2.17,
TMEM97, SAA4, RP11-292I17.1, RP5-1136G13.1, SDR42E1P2, RP11-355B11.1, NCLN, ASPRV1, MRPS6P4, ROBO1, LYVE1, AC013403.13, TRIM60P15, FAM166AP10, RP11-101B14.1, RPL12P44, HNRNPA1P58, RP11-503I22.2, ACTR3BP2, CTB-95D12.1, GK, RP11-588F10.1, SLC26A2, SDR42E1P4, SPMIP7,
PPP2R1A, HAUS1P2, DNAJA1P5, SLC45A1, GALC, IGKV1OR2-2, RP11-1100L3.4, ACE3P, OR10H1, BTBD3, HTR6, CD83, TTLL13, CYP19A1, RP11-460I13.6, LSS, CBX1P4, PLBD2, ELL2P3, PRR32, HLA-P, MBL2, SLC1A2, STMN4, OIT3,
SYP, PGRMC1, FRMD5, RP11-815D16.1, VDAC1P3, PDLIM1P4, MAT1A, PRKACA, MAPK4, AC109829.1, CUBNP3, ALPK3, OR7E148P, BBS2, FOXO4, HSPE1-MOB4, CTC-571O20.1, DHCR24, GABRR3, RP11-504G3.4, KIF1A, GNRHR, ALOX15P2, KRT18P8, CCDC178,
SIGLEC17P, KCNJ18, DUSP16, JAKMIP2, SC5D, CYP2G1P, AOC3, SEC16B, HSPE1P20, IGF2, FADS2, VCAM1, IDH1, CYB5B, NPIPB1P, PAK5, PIRT, ABCA5, RP11-434D2.10, SLC17A1, PHF10, CSH1, ASB4, CYP21A2, EGLN1P1,
RP11-537H15.4, AMDHD1, ZNF189, USP32P3, VN1R51P, GSTA4, LIPN, AC144838.3, GFRA3, PCSK4, RBBP7, SLC46A3, DNAJC6, PEBP1P1, MASP1, SPARC, ELOVL5, ASTN1, CHCHD4P3, TRIM67, SLC16A6P1, SLC26A1, RDX, NYAP1, TIFAB
